adult midgut progenitor cell
Drosophila melanogaster, Alliance of Genome Resources curated wild-type expression

A cell that is a progenitor of the adult midgut and occupies a basal position in the midgut epithelium. It divides during larval stages to form clusters called midgut imaginal islands. Its first division is asymmetric and produces a peripheral cell, subsequent divisions generate more adult midgut progenitor cells (Mathur et al., 2010).

Identifier: FBbt:00000449
Synonyms: adult midgut precursor cell; AMP; midgut histoblast; spindle cell
Parent terms: is a embryonic/larval midgut cell; is a somatic precursor cell
Child terms with annotated genes: anterior adult midgut progenitor (1); posterior adult midgut progenitor (2)

Genes expressed here (36):
- Ama (Amalgam): (embryonic stage 13, RNA in situ); (embryonic stage 15, RNA in situ); 2 more
- AP-2alpha (Adaptor Protein complex 2, alpha subunit): (embryonic stage, western) PMID:9285813
- asl (asterless): (third instar larval stage, immunohistochemistry) PMID:25142462
- blo (bloated): (embryonic stage 13, RNA in situ); (embryonic stage 16, RNA in situ); 2 more
- CCHa2 (CCHamide-2): (embryonic stage 14, RNA in situ); (embryonic stage 13, RNA in situ); 2 more
- CG11961 (uncharacterized protein): (embryonic stage 15, RNA in situ); (embryonic stage 16, RNA in situ); 2 more
- CG13004 (uncharacterized protein): (embryonic stage 14, RNA in situ); (embryonic stage 13, RNA in situ); 2 more
- CG18135 (uncharacterized protein): (embryonic stage 16, RNA in situ); (embryonic stage 15, RNA in situ); 2 more
- CG5171 (uncharacterized protein): (embryonic stage 16, RNA in situ); (embryonic stage 14, RNA in situ); 2 more
- CG5828 (uncharacterized protein): (embryonic stage 16, RNA in situ); (embryonic stage 15, RNA in situ); 2 more
- CG7149 (uncharacterized protein): (embryonic stage 16, RNA in situ); (embryonic stage 14, RNA in situ); 2 more
- CG7714 (uncharacterized protein): (embryonic stage 14, RNA in situ); (embryonic stage 15, RNA in situ); 2 more
- CG7860 (uncharacterized protein): (embryonic stage 14, RNA in situ); (embryonic stage 13, RNA in situ); 2 more
- Delta (delta): (second instar larval stage, immunohistochemistry) PMID:20056890; (first instar larval stage, immunohistochemistry) PMID:20056890; 2 more
- esg (escargot): (embryonic stage 14, RNA in situ) PMID:21382366
- Fer1 (48 related 1): (embryonic stage 14, RNA in situ); (embryonic stage 15, RNA in situ); 2 more
- for (foraging): (third instar larval stage, in situ reporter) PMID:30303018
- Grip (Glutamate receptor interacting protein): (embryonic stage 15, RNA in situ); (embryonic stage 14, RNA in situ); 2 more
- GstT3 (Glutathione S transferase T3): (embryonic stage 15, RNA in situ); (embryonic stage 13, RNA in situ); 2 more
- insc (inscuteable): (embryonic stage 15, RNA in situ); (embryonic stage 14, RNA in situ); 2 more
- kar (karmoisin): (embryonic stage 16, RNA in situ); (embryonic stage 14, RNA in situ); 2 more
- Kr-h1 (Kruppel homolog 1): (wandering third instar larval stage, in situ reporter) PMID:29255055
- mAcon1 (Mitochondrial aconitase 1): (embryonic stage 14, RNA in situ); (embryonic stage 15, RNA in situ); 2 more
- Met (Methoprene-tolerant): (wandering third instar larval stage, in situ reporter) PMID:29255055
- miple2 (midkine and pleiotrophin 2): (third instar larval stage, in situ reporter) PMID:25380037; (third instar larval stage, RNA in situ) PMID:25380037
- Nep1 (Neprilysin 1): (embryonic stage 16, RNA in situ); (embryonic stage 14, RNA in situ); 2 more
- Noa36 (Noa36): (embryonic stage 15, RNA in situ); (embryonic stage 13, RNA in situ); 2 more
- Pal2 (Peptidyl-alpha-hydroxyglycine-alpha-amidating lyase 2): (embryonic stage 16, RNA in situ); (embryonic stage 13, RNA in situ); 2 more
- Plp (Pericentrin-like protein): (third instar larval stage, immunohistochemistry) PMID:25142462
- pros (prospero): (embryonic stage 16, RNA in situ); (embryonic stage 13, RNA in situ); 2 more
- sgl (sugarless): (embryonic stage 14, RNA in situ); (embryonic stage 16, RNA in situ); 2 more
- Sptz (Spastizin): (embryonic stage 16, RNA in situ); (embryonic stage 13, RNA in situ); 2 more
- SREBP (Sterol regulatory element binding protein): (embryonic stage 14, RNA in situ); (embryonic stage 13, RNA in situ); 2 more
- Vha44 (Vacuolar H[+] ATPase 44kD subunit): (embryonic stage 14, RNA in situ); (embryonic stage 15, RNA in situ); 2 more
- VhaAC39-1 (Vacuolar H[+] ATPase AC39 subunit 1): (embryonic stage 16, RNA in situ); (embryonic stage 15, RNA in situ); 2 more
- VhaSFD (Vacuolar H[+]-ATPase SFD subunit): (embryonic stage 15, RNA in situ); (embryonic stage 16, RNA in situ); 2 more

Further genes annotated to more specific terms (2):
- pyr (pyramus)
- twr (twisted bristles roughened eye)
